GO term: exonuclease activity
Species: Canis lupus familiaris
Database: Gene Ontology annotations
Description: Catalysis of the hydrolysis of ester linkages within nucleic acids by removing nucleotide residues from the 3' or 5' end.
Identifier: GO:0004527
Parent terms: is a nuclease activity; is a hydrolase activity, acting on ester bonds
Child terms with annotated genes: phosphodiesterase I activity (4); DNA exonuclease activity (26); RNA exonuclease activity (32); 3'-5' exonuclease activity (50); 5'-3' exonuclease activity (15)
Aspect: molecular function
Evidence codes: IBA biological aspect of ancestor; IEA electronic annotation

Genes annotated directly (1):
- A0A8I3NYV1: enables, IBA

Genes annotated directly: enables, IEA (6):
- AEN (apoptosis enhancing nuclease)
- PDE12 (phosphodiesterase 12)
- REXO5 (RNA exonuclease 5)
- WRN (WRN RecQ like helicase)
- XRN1 (5'-3' exoribonuclease 1)
- XRN2 (5'-3' exoribonuclease 2)

Genes annotated directly: enables, IEA; IBA (5):
ISG20L2 REXO6 REXO1 REXO4 ISG20

Further genes annotated to more specific terms (60):
A0A8I3MAN9, A0A8I3MZF9, ANGEL1, ANGEL2, APEX1, APEX2, APLF, CNOT1, CNOT6, CNOT6L, CNOT7, CNOT8, CPSF3, DCLRE1A, DCLRE1B, DCLRE1C, DIS3, DIS3L, DIS3L2, ENPP1, ENPP2, ENPP3, ERI1, ERI2, ERI3,
EXD1, EXD2, EXD3, EXO1, EXO5, EXOG, EXOSC10, FAN1, FEN1, MEIOB, MGME1, MRE11, NME1, NME5, NME7, NOCT, PAN2, PARN, PLD3, PLD4, PNLDC1, PNPT1, POLE, POLG, POLRMT,
RAD50, RAD9A, REXO2, SUPV3L1, TATDN1, TATDN3, TOE1, TREX1, TRIR, USB1
